Aspiration pneumonitis
Homo sapiens, DisGeNET, all sources

UMLS: C1761609
Class: Disease or Syndrome

Score below 0.1, mostly text-mined (13):
TAC1 ALB CAT CRP ACE DPP4 ESD IL1B KDR MECP2 MYH2 NLRP3 PLF
